Organism: Xenopus tropicalis
Source: Gene Ontology annotations
Aspect: biological process
Evidence codes: IBA biological aspect of ancestor; IEA electronic annotation

Genes annotated directly (2):
- gfm2 (G elongation factor, mitochondrial 2): acts upstream of or within, IEA | involved in, IBA
- mtif3 (mitochondrial translational initiation factor 3): involved in, IBA

Further genes annotated to more specific terms (12):
hbs1l, pelo, trip4, skic8, usp10, rack1, saysd1, nemf, klhdc10, ltn1, znf598, rnf25

GO term: ribosome disassembly
The disaggregation of a ribosome into its constituent components; includes the dissociation of ribosomal subunits.
Identifier: GO:0032790
Parent terms: is a organelle disassembly
Child terms with annotated genes: rescue of stalled cytosolic ribosome (12)
